Organism: Homo sapiens
Source: Enrichr library Epigenomics Roadmap HM ChIP-seq
Set type: genes marked by a histone modification in a cell type, from ChIP-seq
Resource: http://www.roadmapepigenomics.org/

Genes (63):
- MIRLET7F1 (microRNA let-7f-1)
- MIR671 (microRNA 671)
- SNORA64 (small nucleolar RNA, H/ACA box 64)
- ENOPH1 (enolase-phosphatase 1)
- IMP4 (IMP U3 small nucleolar ribonucleoprotein 4)
- RRH (retinal pigment epithelium-derived rhodopsin homolog)
- RPL36A (ribosomal protein L36a)
- SNX17 (sorting nexin 17)
- S100A4 (S100 calcium binding protein A4)
- TAS2R4 (taste 2 receptor member 4)
- DDAH2 (DDAH family member 2, ADMA-independent)
- IMPDH2 (inosine monophosphate dehydrogenase 2)
- POPDC2 (popeye domain cAMP effector 2)
- ARFRP1 (ARF related protein 1)
- ZNHIT2 (zinc finger HIT-type containing 2)
- CLDN15 (claudin 15)
- VMA12 (vacuolar ATPase assembly factor VMA12)
- ATP6V0B (ATPase H+ transporting V0 subunit b)
- ACAT2 (acetyl-CoA acetyltransferase 2)
- MIR133A1 (microRNA 133a-1)
- SNORA62 (small nucleolar RNA, H/ACA box 62)
- SARNP (SAP domain containing ribonucleoprotein)
- RPS15A (ribosomal protein S15a)
- ORMDL2 (ORMDL sphingolipid biosynthesis regulator 2)
- MGAT2 (alpha-1,6-mannosyl-glycoprotein 2-beta-N-acetylglucosaminyltransferase)
- MIR106B (microRNA 106b)
- SLFN12 (schlafen family member 12)
- EIF2B4 (eukaryotic translation initiation factor 2B subunit delta)
- MIR30E (microRNA 30e)
- ZFP36L2 (ZFP36 like 2 zinc finger CCCH-type)
- CLEC2D (C-type lectin domain family 2 member D)
- ANKRA2 (ankyrin repeat family A member 2)
- POLDIP2 (DNA polymerase delta interacting protein 2)
- APBB3 (amyloid beta precursor protein binding family B member 3)
- VMA22 (vacuolar ATPase assembly factor VMA22)
- AGER (advanced glycosylation end-product specific receptor)
- GABARAP (GABA type A receptor-associated protein)
- PARVB (parvin beta)
- GDPD3 (glycerophosphodiester phosphodiesterase domain containing 3)
- R3HDM2 (R3H domain containing 2)
- MCM9 (minichromosome maintenance 9 homologous recombination repair factor)
- MPHOSPH9 (M-phase phosphoprotein 9)
- MIR761 (microRNA 761)
- SEMA4D (semaphorin 4D)
- UTP15 (UTP15 small subunit processome component)
- MATN1 (matrilin 1)
- CROT (carnitine O-octanoyltransferase)
- RPL36AL (ribosomal protein L36a like)
- ZMAT2 (zinc finger matrin-type 2)
- JUNB (JunB proto-oncogene, AP-1 transcription factor subunit)
- SNORD32A (small nucleolar RNA, C/D box 32A)
- MVP (major vault protein)
- NR2C2 (nuclear receptor subfamily 2 group C member 2)
- EEF1G (eukaryotic translation elongation factor 1 gamma)
- ARL4C (ARF like GTPase 4C)
- UBL5 (ubiquitin like 5)
- MUSTN1 (musculoskeletal, embryonic nuclear protein 1)
- SLC35A4 (solute carrier family 35 member A4)
- MIR142 (microRNA 142)
- PTPRA (protein tyrosine phosphatase receptor type A)
- SLFN12L (schlafen family member 12 like)
- MIR128-1 (microRNA 128-1)
- GVINP1 (GTPase, very large interferon inducible pseudogene 1)

Gene set: H3K36me3 CD4+ CD25int CD127+ Tmem Primary Cells
